Gene group: Calcium-activated chloride channel subunits (CACC)
Species: Drosophila melanogaster
Database: FlyBase gene groups
Identifier: FBgg0000558
Parent terms: subgroup of Calcium-activated ion channels (CAACT); subgroup of Chloride channel subunits (CLC)
Child terms with annotated genes: Anoctamins (ANO) (5); Bestrophins (BEST) (4); Tweety family (TWE) (2)

Anoctamins (ANO) (5):
- CG6938 (uncharacterized protein)
- wwk (white walker)
- Axs (Abnormal X segregation)
- CG10353 (uncharacterized protein)
- subdued (subdued)

Bestrophins (BEST) (4):
- Best2 (Bestrophin 2)
- Best1 (Bestrophin 1)
- Best4 (Bestrophin 4)
- Best3 (Bestrophin 3)

Tweety family (TWE) (2):
- CG3638 (uncharacterized protein)
- tty (tweety)
